CLIC5
Homo sapiens, Harmonizome dataset Pathway Commons Protein-Protein Interactions

chloride intracellular channel 5. This gene encodes a member of the chloride intracellular channel (CLIC) family of chloride ion channels. The encoded protein associates with actin-based cytoskeletal structures and may play a role in multiple processes including hair cell stereocilia formation, myoblast proliferation and glomerular podocyte and endothelial cell maintenance. Alternatively spliced transcript variants encoding multiple isoforms have been observed for this gene. [provided by RefSeq, Dec 2011] (NCBI Entrez Gene Database, 53405)

Link: http://www.ncbi.nlm.nih.gov/gene/53405
Set type: interacting protein
Association: protein-protein associations from low-throughput or high-throughput protein-protein interaction data
Measurement: association by data aggregation

Genes (403):
AARS1, ABCF1, ACACA, ACLY, ACOT13, ACTA1, ACTBL2, ACTN1, ACTN4, ACTR3, AFDN, AHNAK, AIMP2, AKR1C1, ALDH1B1, ALDOA, ALYREF, ANP32B, ANXA1, ANXA2, AP2A1, AP2A2, AP2B1, AP2M1, APOBEC3C,
ARF6, ARHGEF1, ARL2, ARPC3, ARPC4, ATP5F1A, ATP5F1B, ATP5F1C, ATP6V1B2, BAG2, BAG6, BMP2K, BROX, BZW2, C1QBP, CACYBP, CAND1, CAP1, CAPZA1, CAPZB, CBX3, CCT2, CCT4, CCT5, CELF2,
CFL1, CKAP5, CLIC2, CLNS1A, CLTB, CLTC, CNN2, CNOT1, COMT, COPB1, COPE, CORO1B, CORO1C, CPNE1, CPSF6, CPSF7, CSNK2A1, CSNK2B, DAB2, DDX1, DDX18, DDX47, DDX6, DHX15, DHX30,
DIAPH1, DIMT1, DLD, DNAJB1, ECPAS, EEF1B2, EEF2, EFTUD2, EIF2S3, EIF3B, EIF3F, EIF3K, EIF4A1, EIF4H, EIF5, EIF5B, ELAVL1, EMG1, ENO1, EPB41, EPN1, EPS15, ERLIN2, ESYT1, ESYT2,
EZR, FARSB, FAU, FDFT1, FEN1, FERMT3, FLNA, FLNB, FLOT1, FLOT2, FN1, FSCN1, FUS, FYN, G6PD, GALE, GAR1, GART, GDI2, GLRX3, GLUD1, GMPS, GNAI3, GSN, GSTK1,
GSTO1, GTPBP4, H1-5, H2AC1, H2AZ2, H2BC11, H2BC12L, HADHA, HDAC1, HMGA1, HMGB1, HMGB2, HNRNPDL, HNRNPF, HNRNPH2, HNRNPK, HSPA1B, HSPA5, HSPG2, IDI1, IGF2BP3, IGF2R, ILF3, ILK, IMPDH2,
IPO4, IPO5, IQGAP1, ITGA4, ITGA5, ITGAV, ITGB1, KANK2, KARS1, KIDINS220, KPNA2, KPNB1, KRT1, KRT10, KRT18, KRT2, KRT31, KRT5, LAMTOR5, LASP1, LCP1, LDHA, LDHB, LGALS1, LRBA,
LRRC59, LSM12, MACF1, MAP4, MAPRE1, MCM2, MCM3, MCM6, MDH2, MDN1, MPP1, MRPL13, MRPS23, MRPS28, MRPS34, MRPS6, MRTO4, MSN, MYH10, MYH9, MYL12B, MYL4, MYL6, NAA15, NACA,
NAPA, NAPG, NARS1, NAT10, NCBP1, NDUFA2, NDUFA5, NDUFA9, NDUFS3, NDUFV2, NECAP2, NHP2, NOP58, NPM1, NUCLEOLIN, NUP155, NUP205, NUP210, OLA1, PA2G4, PAFAH1B2, PAICS, PCNA, PDAP1, PDCD10,
PDCD5, PDHB, PDIA6, PDLIM5, PELP1, PFKL, PFKP, PGAM5, PGK1, PHB1, PHGDH, PI4KA, PICALM, PKM, POLR1C, POLR2C, PPID, PPP1CA, PPP2CA, PPP2R1A, PRDX3, PRDX6, PRKCB, PRMT1, PRMT5,
PRPF19, PRPF4, PRPS2, PSMA2, PSMA5, PSMA6, PSMB1, PSMB2, PSMB3, PSMB5, PSMC6, PSMD11, PSMD13, PSMG1, PSMG2, PTGES3, PUF60, QARS, QKI, RAB10, RAB11B, RAB35, RAB5C, RAB7A, RAC1,
RAE1, RALY, RAP1B, RAP2B, RBBP4, RBM12, RCC1, RCC2, RNH1, RPA1, RPA2, RPL10A, RPL12, RPL13A, RPL14, RPL15, RPL21, RPL23A, RPL24, RPL27A, RPL28, RPL29, RPL31, RPL35, RPL36,
RPL4, RPL5, RPL6, RPL7, RPL8, RPLP2, RPN1, RPS10, RPS15, RPS16, RPS23, RPS24, RPS25, RPS26, RPS7, RSU1, RTCB, RTRAF, RUVBL2, SAR1A, SCRIB, SEC22B, SEC23B, SEC24C, SEC61B,
SEPTIN2, SEPTIN9, SET, SF1, SF3A3, SF3B1, SIPA1, SLC25A1, SLC3A2, SMAP2, SMCHD1, SNAP23, SND1, SNRNP70, SNRPA, SNRPB, SNRPD3, SNRPE, SNU13, SPTBN1, SRI, SRP14, SRPK1, SRPK2, SRSF1,
SRSF3, SRSF9, SSB, SSBP1, ST13, STIP1, STOM, STON2, STX4, STXBP3, SUB1, SUPT5H, SYNCRIP, TARS1, TFAM, TFRC, TGM2, TK1, TKT, TLN1, TPM3, TPR, TRAP1, TTC9C, TTLL12,
TUBB4B, TUBB6, U2AF1, UBE2L3, UBE2M, UBE2N, USP15, USP39, VAPA, VASP, VCL, VPS26A, VPS28, VPS35, XPO1, XRCC5, XRCC6, YBX1, YES1, YTHDF2, YWHAB, YWHAE, YWHAG, YWHAH, YWHAQ,
YWHAZ, ZW10, ZYX
